Organism: Homo sapiens
Source: DisGeNET, all sources
Class: Disease or Syndrome

Score 0.3 or more (1):
SLC25A13

Score 0.1 to 0.3 (1):
- ASS1 (argininosuccinate synthase 1)

Score below 0.1, mostly text-mined (12):
- SPINK1 (serine peptidase inhibitor Kazal type 1)
- AFP (alpha fetoprotein)
- SLC25A37 (solute carrier family 25 member 37)
- ACOX1 (acyl-CoA oxidase 1)
- CD36 (CD36 molecule (CD36 blood group))
- GPD2 (glycerol-3-phosphate dehydrogenase 2)
- PPARA (peroxisome proliferator activated receptor alpha)
- MAPK8 (mitogen-activated protein kinase 8)
- CCL21 (C-C motif chemokine ligand 21)
- SLC10A1 (solute carrier family 10 member 1)
- SLC25A12 (solute carrier family 25 member 12)
- SLC25A33 (solute carrier family 25 member 33)

Disease: Adult-onset citrullinemia type 2
UMLS: C1863844
